MIS12/MIND type complex
Sus scrofa, Gene Ontology annotations

A multiprotein kinetochore subcomplex that binds to centromeric chromatin and forms part of the outer kinetochore. It helps to recruit outer kinetochore subunits that will bind to microtubules. In humans, it consists of MIS12, DSN1, NSL1 and PMF1.

Identifier: GO:0000444
Synonyms: MIND complex
Parent terms: is a outer kinetochore
Aspect: cellular component
Evidence codes: IBA biological aspect of ancestor; IEA electronic annotation

Genes annotated directly (4):
- DSN1 (DSN1 component of MIS12 kinetochore complex): part of, IEA; IBA
- PMF1 (polyamine modulated factor 1): part of, IEA; IBA
- NSL1 (NSL1 component of MIS12 kinetochore complex): part of, IBA; IEA
- MIS12 (MIS12 kinetochore complex component): part of, IBA; IEA
